Organism: Homo sapiens
Source: Harmonizome dataset DISEASES Text-mining Gene-Disease Association Evidence Scores
Set type: disease
Association: gene-disease associations from automated text-mining of biomedical literature
Measurement: association by text-mining

Genes (11):
- MYCL (MYCL proto-oncogene, bHLH transcription factor)
- BSG (basigin (Ok blood group))
- MKI67 (marker of proliferation Ki-67)
- MYC (MYC proto-oncogene, bHLH transcription factor)
- TP53 (tumor protein p53)
- ENO2 (enolase 2)
- IFNB1 (interferon beta 1)
- MSH2 (mutS homolog 2)
- SRC (SRC proto-oncogene, non-receptor tyrosine kinase)
- CD44 (CD44 molecule (IN blood group))
- LYVE1 (lymphatic vessel endothelial hyaluronan receptor 1)

Set: cerebral primitive neuroectodermal tumor
